# Short nose

Organism: Homo sapiens
Source: DisGeNET, all sources
Class: Finding

Score 0.1 to 0.3 (265):
ABL1, ACTB, ADSL, AGA, APC, ARSL, ATP6V1A, ATP6V1E1, ATRX, KIF1A, AVP, BLM, BMP2, BRAF, BUB1B, CDKN1C, COL2A1, COL11A1, COL11A2, CTNNB1, DHCR7, DHCR24, DNMT3B, DPYD, SLC26A2,
DVL1, DVL3, ECE1, EDA, ELN, FBN1, GPC4, FGD1, FGF8, FGFR1, FGFR2, FOXG1, FLI1, FLII, FLNA, FLNB, MTOR, FUT8, FZD2, GAS1, GATA1, GATA4, GBA1, GCK, GGCX,
GJA1, GPC3, GLI2, GLI3, GRIN2A, GTF2I, H3-3A, HIC1, HOXB1, HRAS, HSPA9, INS, INPPL1, PDX1, KCNJ11, KIF22, KRAS, LIFR, LIMK1, LRP2, LRP4, LTBP3, MAF, MECP2, MEF2C,
KMT2A, MLLT1, ALDH6A1, MOCS1, MOCS2, MYH3, NFIA, NFIX, TONSL, NODAL, NPR2, NRAS, ROR2, DDR2, PAFAH1B1, PAK3, PAX3, PDE4D, PEPD, PEX6, POU1F1, PPP1CB, PRKAR1A, MAP2K1, MAP2K2,
PTCH1, PTEN, PTH1R, PTPN11, RAD21, RFC2, RPL5, RPL11, RPL15, RPL18, RPL26, RPL27, RPL35A, RPS6KA3, RPS7, RPS10, RPS15A, RPS17, RPS19, RPS24, RPS26, RPS27, RPS28, RPS29, SC5D,
SHH, SIX3, SON, SOS1, SOX11, ABCC8, SYT1, TCF4, TCF20, CRIPTO, TGIF1, TRIO, UBA1, VARS1, CLIP2, WNT5A, WNT7A, YWHAE, ZIC2, SHOC2, SMC1A, TRRAP, PLA2G6, OFD1, CNTNAP1,
CASK, CDK13, DPM2, CACNA1G, FOXH1, PLOD3, BAZ1B, SMC3, TRIP12, TRIP11, ZNHIT3, EFTUD2, LONP1, PLAA, RECQL4, GTF2IRD1, CEP57, ADAMTSL2, ZBTB24, WASHC5, SLC12A6, HDAC6, HUWE1, GPC6, CD96,
ZMPSTE24, DEAF1, STAMBP, RAI1, TXNL4A, CLP1, IL1RAPL1, RPL35, RNF13, PUF60, CHSY1, RAB3GAP1, RAB18, IQSEC2, SMCHD1, SPECC1L, KAT6B, ATP6V0A2, PIGN, RAB3GAP2, NIPBL, POLR1A, SIN3A, PARS2, SETBP1,
TCTN3, TBL2, FOXP1, AFF4, PGAP2, DLL1, CCDC22, DCPS, PYCR2, DSE, SLC25A24, CDON, PAM16, GMNN, YARS2, MLXIPL, WAC, PIGT, SUFU, ADA2, RIPK4, TMCO1, GTPBP2, NCAPG2, BPNT2,
PHIP, SETD5, ATAD3A, PIGV, CCDC88A, MBD5, HDAC8, FAM20C, ERGIC1, ZSWIM6, SMOC1, NXN, TBL1XR1, ALG9, EHMT1, TCTN2, PUS1, ASXL3, SLC2A10, CDCA7, BLTP1, PIGO, DISP1, UBE3B, RSPRY1,
TSR2, COG7, MARS2, CANT1, TBC1D20, DIS3L2, B3GLCT, KCTD7, BMPER, UBR1, TAPT1, NALCN, NEXMIF, KIF7, MYMK

UMLS: C1854114
